regulation of protein export from nucleus
Homo sapiens, miEAA, miRPathDB GO Biological process mature

microRNAs (9):
hsa-miR-31-5p, hsa-miR-4697-3p, hsa-miR-550a-3p, hsa-miR-6806-5p, hsa-miR-26a-1-3p, hsa-miR-664a-3p, hsa-miR-155-3p, hsa-miR-223-3p, hsa-miR-300
